Organism: Homo sapiens
Source: Harmonizome
Gene-disease associations sourced from curated repositories, GWAS catalogues, animal models and the scientific literature

Postoperative Hypopituitarism: CSF2, LAMC2
Michelin Tire Baby Syndrome: MAPRE2, TUBB
Nuclear Sclerosis: PRDX6, RNF149
Abnormality Of The Fifth Metatarsal Bone: FLNA
  An anomaly of the fifth metatarsal bone. (Human Phenotype Ontology, HP_0008089)
Cluster A Personality Disorder: DRD2
Ideational Apraxia: BCL11A, FOXP2
Common Carotid Artery Stenosis: APOE, CLEC11A, CXCL9, RNF213, SPP1, TNFRSF11B
Congenital Condition: PAX6, RET, SLC16A2
Basilar Artery Occlusion: FLVCR1, ITGA2B, TSPAN33
Ranula (Disorder): NT5E
Scapuloperoneal Myopathy: ACTA1, FHL1, MYH7
  A muscular dystrophy which begins at the lower legs and affects the shoulder region earlier and more severely than distal arm. (Human Disease Ontology, DOID_0060253)
Persistent Cloaca: CDX2
  Developmental anomaly in which the vagina, bladder, and rectum fuse resulting in a common channel. (Human Phenotype Ontology, HP_0012621)
Persistent Lymphocytosis: IL2, LONP1, PIM1
Soft Tissue Perineurioma: ABL1, ADD3, PEG10
Moderate Persistent Asthma: ALOX5, IL1B, IL4R, IL6, MMP9, SLC6A4
Myxedema: TPO, TRH, TSHR
  OMIM mapping confirmed by DO. [SN]. (Human Disease Ontology, DOID_11634)
Mitochondrial Phosphate Carrier Deficiency: SLC25A3
Sarcoma, Yoshida: DPYD, IL2RG, KRT8, TIMP2
Malignant Mixed Salivary Gland Tumor: CDK4, LYN, MDM2, MYC
Balo'S Concentric Sclerosis: AQP4, CISH, MOG, POLG, RASL12
Trichobezoar Disorder: VDR
Townes-Brocks-Branchiootorenal-Like Syndrome: SALL1
Tapered Toe: CPT2, DIMT1, FIG4, KIF2A
  The gradual reduction in girth of the digit from proximal to distal. (Human Phenotype Ontology, HP_0011309)
Psoriatic Conditions: IL17A, IL17B, IL20, IL22, STAT3, TNIP1
Lymphoepithelial Malignant Thymoma: CD274
Retrograde Amnesia: MCIDAS, NPTN, PREP, PTGS2, SLC6A4
  An amnestic disorder that involves a loss of one's pre-existing memories to conscious recollection. (Human Disease Ontology, DOID_4543)
Hemoglobin Sc Disease: HBB, HMOX1, MTHFR, SPTA1, THBD, VCAM1
Axillary Web Syndrome: HTR1A, TPH1
Gangliosidosis Gm5: GLB1
Imprinting Error: UROD

Collection: DisGeNET Gene-Disease Associations
